# plasma membrane phospholipid scrambling

Organism: Nakaseomyces glabratus CBS 138
Source: Gene Ontology annotations
Aspect: biological process
Evidence codes: IEA electronic annotation

The movement of a population of phospholipid molecules from one leaflet of the plasma membrane bilayer to the opposite leaflet, resulting in loss of lipid asymmetry and surface exposure of phosphatidylserine (PS) and phosphatidylethanolamine (PE).

Genes annotated directly (1):
- CAGL0C04631g: acts upstream of or within, IEA

Identifier: GO:0017121
Synonyms: PL scrambling
Parent terms: is a plasma membrane organization; is a phospholipid translocation
